Organism: Canis lupus familiaris
Source: Gene Ontology annotations
Aspect: molecular function
Evidence codes: IEA electronic annotation

Genes annotated directly: enables, IEA (6):
AGR2, DAG1, LARGE2, MAP2, PLEC, VCL

GO term: dystroglycan binding
Binding to dystroglycan, a glycoprotein found in non-muscle tissues as well as in muscle tissues, often in association with dystrophin. The native dystroglycan cleaved into two non-covalently associated subunits, alpha (N-terminal) and beta (C-terminal).
Identifier: GO:0002162
Parent terms: is a protein binding
